Organism: Homo sapiens
Source: DSigDB
Evidence: text mining of abstracts

Genes named with it (179):
- PPARG: PMID 20624659, 23049211, 24062131, 23951172, 23733203, 19854954
- HPD: PMID 21963500, 22651685, 21459723, 23746209, 20833959
- DNTT: PMID 23477680, 21535010, 20059919, 23680630, 24807761, 20730491
- PTPRC: PMID 20075160, 22970190, 22340325, 24445047, 20438319
- MAPK8: PMID 24103647, 21182828, 23728448, 21477071, 21792374, 21420502
- MMP2: PMID 24589636, 24589636, 20581100, 24688146, 24688146, 20103598
- DCX: PMID 20026318, 20195069, 20470197, 20470197, 20854880, 21324658
- EDN1: PMID 20723731, 23552507, 22336724, 20646409, 24124687, 24124687
- BCL2L1: PMID 22239270, 23064689, 21564349, 22339673, 23022169, 23347745
- STAT3 (signal transducer and activator of transcription 3): PMID 22168497, 22108192, 22493659, 23236988, 23236988, 21185832
- MIR21: PMID 23564788, 22842854, 22616882, 23951172, 24948525
- IFNG: PMID 20227751, 21548446, 20439288, 19955044, 23826999, 20084279
- TLR9: PMID 24080854, 23723711, 20174568, 20174568, 23492189
- DIANPH: PMID 22439874, 24226527, 20174975, 22123611, 19726550, 24671333
- PDSS1: PMID 23092960, 20807324, 22994531, 22006861, 23990729
- KRT18: PMID 20599184, 23319235, 23325576, 20630997, 24146112
- CSF3: PMID 20854880, 23085036, 21155037, 20410588, 20410588, 22868688
- CASP3: PMID 22464571, 21636562, 22159511, 21725926, 22591283, 22591283
- VEGFA: PMID 19473555, 22500718, 22512052, 24487407, 23254994, 24377591
- ICAM1: PMID 20118406, 23125085, 23125085, 22562265, 22562265, 21328993
- AIFM1: PMID 23951212, 20435992, 22036624, 24551180, 22825350
- FOXO3: PMID 20670304, 24466179, 24518891, 23843241, 23843241
- HSPA5: PMID 21429313, 23301071, 21729629, 21251387, 25009401, 19725921
- NES: PMID 19900533, 21763899, 21952051, 24041386, 23239283, 20197468
- LEP: PMID 22791146, 21599799, 24731188, 22166979, 23174770, 21672382
- ELF3: PMID 22471444, 22032823, 21443101, 20816704, 23444241, 20082449
- GCG (glucagon): PMID 23590680, 23590680, 22315446, 21205124, 21205124
- MAP1LC3A: PMID 21304420, 21168604, 23178792, 21330634, 20426785, 23688351
- ALOX5: PMID 21833474, 21833474, 23871514, 21885812, 21885812
- CDK1: PMID 22475145, 21813412, 23659782, 23659782, 21543203
- CASP7: PMID 24801685, 24336075, 21888623, 24247230, 24333561, 24282290
- PRRT2: PMID 21778686, 23719772, 21766206, 21997316, 20798496, 20813501
- CASP8: PMID 22464571, 24113429, 22133891, 23096423, 21397547, 21195151
- CD68: PMID 20921949, 22710611, 19826071, 23832594, 22137686, 24072531
- AKR1B1: PMID 23939155, 23980359, 19915156, 22549095, 20074598, 22684648
- ATP8A2: PMID 20211125, 21865290, 24248633, 20200219, 22859850, 22897592
- TP53: PMID 22843617, 23321162, 20381264, 22032823, 21122044, 23281693
- TNFRSF1B: PMID 20600591, 21211655, 24389507, 21668898, 19277698, 19277698
- CD44: PMID 21311052, 22340325, 22873647, 23877317, 22693353, 23990729
- WDR19: PMID 22517444, 21489112, 24920239, 24920239, 22825350
- MAPK3: PMID 22164296, 22168497, 22005105, 20822476, 20822476, 23054079
- BAX: PMID 20589896, 21958782, 22267539, 20142779, 20811013, 23569132
- SPARC: PMID 24043247, 21723922, 22464704, 22237475, 19910537, 24660785
- AGT: PMID 19937088, 23127917, 21774352, 21102479, 20203537, 23997803
- MSC: PMID 20656888, 24872709, 20154257, 24364908, 23826999, 23024264
- EGFR: PMID 20848776, 20682654, 21883215, 20215534, 20215534, 20097367
- XIAP: PMID 22392914, 24939579, 20599184, 20822476, 20147446, 21062916
- MZB1: PMID 20378996, 20378996, 20703829, 20703829, 22457805
- HSPB2: PMID 20590631, 22050627, 22050627, 22071928, 19726550, 20442301
- MCL1: PMID 24815140, 20123450, 23934090, 23688351, 21734793, 24865236
- TAF8: PMID 23046798, 21572084, 20513707, 20152861, 21190322, 21193302
- GAPDH: PMID 20142779, 20393016, 23983427, 23663886, 24748736
- F9: PMID 24462059, 23806788, 24117111, 20705928, 24279877, 20219823
- PGP: PMID 22088204, 22311734, 22222533, 22214377, 22933834, 20359336
- COX8C: PMID 23788033, 21289371, 21871856, 23290061, 21340007, 21062916
- DES: PMID 21952051, 21595780, 24415532, 24619583, 23731918
- BECN1: PMID 23178792, 23688351, 22595108, 20670304, 21976531, 19962996
- APOBEC3B: PMID 20861355, 22120305, 20705648, 20709185, 22203734
- SLC25A20: PMID 22462244, 21672574, 22300791, 23301071, 19817717, 20600651
- FASLG: PMID 20687453, 24714963, 19826071, 20362223, 20654197, 21851214
- MMP13: PMID 22240502, 21755332, 21755332, 21755332, 23298463, 23835558
- PTEN: PMID 20413717, 23951172, 24948525, 24032685, 23912239, 23912239
- RNASEH2A: PMID 20599184, 21792724, 20709795, 21182828, 21899269, 21328975
- NGF: PMID 22126839, 20398469, 20334467, 23770283, 24292945
- TNF: PMID 23109995, 20035925, 20035925, 24803807, 20649583, 20600591
- CAV3: PMID 21545202, 21545202, 21610159, 21610159, 22469755
- MPO: PMID 20522123, 19937088, 22322369, 19932899, 20970171, 21155037
- KDR: PMID 22534357, 20338425, 23498786, 20371710, 22716278, 20103598
- GINS1: PMID 21374789, 19850829, 21773807, 22733360, 22876141, 20408954
- NFKB1 (nuclear factor kappa B subunit 1): PMID 21038672, 20610829, 20440770, 20631551, 20118485, 21328993
- TCOF1: PMID 21940960, 21448564, 21914402, 21914402, 22446191, 23968592
- F3: PMID 21528923, 22651685, 20736956, 21179240, 23628475, 20222924
- ST3GAL4: PMID 24278883, 22166789, 22633288, 23661600, 20626593
- CCN2: PMID 21914267, 22633288, 22016353, 24067999, 24067999, 22932337
- CDH2: PMID 24172012, 21480209, 21990317, 21990317, 21990317, 21990317
- CYSLTR2: PMID 23046588, 23860030, 20030631, 21738401, 21766206
- AWAT2: PMID 22063298, 22213534, 23144333, 22016353, 19854954, 22840386
- CASR: PMID 20030631, 21731589, 21984037, 23554644, 23569134, 21488219
- TLR4: PMID 23542401, 23125085, 20870739, 22878876, 22826616, 20618938
- H2AX: PMID 24693940, 20846433, 21501031, 24672431, 24481489, 22541714
- FOXO1: PMID 23446291, 22800886, 24466179, 21914771, 20128807, 21060073
- TFRC: PMID 22784286, 22784286, 24279877, 24279877, 23746209
- DDR2 (discoidin domain receptor tyrosine kinase 2): PMID 19515367, 20093481, 20093481, 22911740, 21239439, 19589519
- GJA1: PMID 23832594, 22594326, 22594326, 20833648, 24883012, 24614323
- TSPAN33: PMID 21307800, 19896474, 20709152, 25036185, 21669122, 20940001
- OCLN: PMID 21437201, 21655045, 22151893, 22584669, 23261717
- HSPA4: PMID 23362090, 24023490, 22699357, 22438294, 23340653, 24341980
- GFAP: PMID 20018302, 21211284, 25028546, 19900533, 22240000, 23981015
- PDX1: PMID 21958782, 23671128, 24690089, 20811013, 23547889, 19758361
- ISYNA1: PMID 23440590, 20837561, 21701041, 23127917, 21088054, 21642592
- AURKB (aurora kinase B): PMID 24940694, 23875954, 21615804, 24722238, 21182828, 21766206
- ALB: PMID 23072095, 20009776, 19814591, 20118406, 22175906, 22439874
- PNPLA3 (patatin like domain 3, 1-acylglycerol-3-phosphate O-acyltransferase): PMID 21434777, 22717633, 24763046, 24801685, 21240658, 20332381
- HMOX1: PMID 23142244, 23142244, 21473739, 21473739, 23087099, 23068093
- ERC2: PMID 19910537, 24660785, 20823194, 22366408, 22366408
- WDR77: PMID 20676138, 23305097, 22457005, 23001445, 19863544
- GPX1 (glutathione peroxidase 1): PMID 22323476, 23257889, 24064909, 22862806, 22166789, 22082826
- MTR (5-methyltetrahydrofolate-homocysteine methyltransferase): PMID 24877040, 19765885, 22820857, 22751954, 23826999, 21144973
- HBA1: PMID 24976986, 20422714, 21667029, 20682654, 24245531, 20660097
- TRAPPC9: PMID 24473179, 20440772, 21667029, 20828398, 21725772, 21707946
- MMP1: PMID 21297031, 22511625, 22511625, 22511625, 21543203
- TLR2: PMID 20888880, 22457005, 22371907, 22371907, 21577179, 23492189
- SETD2: PMID 22323932, 23979836, 23951172, 24022164, 23733203, 25068796
- IGFBP1: PMID 20730500, 22164296, 22164296, 22172933, 22172933, 19939950
- PAX3: PMID 20382844, 22018604, 21922150, 24336114, 24121102, 20478545
- FGF13: PMID 19766245, 22119291, 22119291, 22186885, 21615804, 20596633
- IL6 (interleukin 6): PMID 19920765, 22172814, 21725772, 21228768, 20691983, 24690089
- PLXNA3: PMID 24855021, 20699246, 23258630, 21914402, 21122203, 20398468
- CBX8: PMID 24582214, 20081872, 21982018, 20179157, 21048307
- CYCS: PMID 22486732, 21317634, 21480800, 20047733, 22198494, 22409254
- SERPINB2: PMID 20203062, 20203062, 22336724, 21519150, 21543203
- HEBP1: PMID 20847286, 23215850, 23215850, 24786451, 24792731, 24792731
- NFKB2: PMID 20816704, 21401604, 21038672, 20440770, 23570504, 20118485
- GCK: PMID 21542458, 23707255, 21982018, 21300844, 23967260, 23967260
- ERN1: PMID 24144363, 23806212, 21863214, 23533616, 19925454
- CDT1: PMID 21411714, 24522962, 23628475, 22179686, 24748736
- IL10: PMID 24487272, 23995292, 21851214, 20864151, 20332381, 23354406
- APEX1: PMID 23806019, 23806019, 23378024, 23378024, 23378024
- EPHB2: PMID 20848776, 20118485, 23894471, 23730936, 21068162, 20798496
- PTGS1: PMID 23154141, 20610829, 23193911, 21340007, 20333677
- VIM (vimentin): PMID 24172012, 21778686, 24788122, 25075041, 23537149
- PAK3: PMID 23620379, 21545294, 22888366, 21535167, 21543203
- LDHA (lactate dehydrogenase A): PMID 23263855, 24354851, 19814591, 21457093, 22168497, 20809936
- CDKN2A: PMID 21147108, 21922150, 24336114, 21181412, 21054888, 23559850
- OPTN: PMID 20406839, 20075160, 24506670, 23049211, 24157855, 24581246
- CA3: PMID 20600651, 21198986, 21281059, 22197644, 23321001, 24082510
- DECR1: PMID 23127917, 23660955, 20304817, 22064324, 22543089, 19552975
- CDK4: PMID 20478545, 19819432, 23522452, 21229607, 23613111, 23884787
- FN1 (fibronectin 1): PMID 24951279, 20219823, 24671333, 22925005, 21144973
- RASGRF1: PMID 20097747, 20691983, 25068796, 23983427, 21088907
- POTEF: PMID 21664977, 21952051, 22015944, 23168012, 20233282
- CEBPZ: PMID 20413717, 22859272, 21793897, 19875615, 23664956, 21960749
- CYP2C8: PMID 22647274, 21572097, 24113184, 20043261, 23002367
- TXN: PMID 21693368, 22227328, 22568890, 23325576, 21434880, 20651233
- TNFRSF1A: PMID 20649583, 22563546, 21227034, 21227034, 20303938, 23423194
- CYREN: PMID 23532891, 23287782, 21772927, 20678439, 20347138
- RHO: PMID 23150370, 24021186, 21273798, 20840909, 21527999, 24021181
- PLAU (plasminogen activator, urokinase): PMID 20337899, 23373824, 20651378, 20509103, 21311297, 23770283
- CD4 (CD4 molecule): PMID 21271506, 22367792, 22410122, 21076271, 22021679, 24983818
- CD34: PMID 20466205, 23254994, 20624659, 23085036, 21266664, 20075160
- TSC1 (TSC complex subunit 1): PMID 22005870, 23727990, 23964676, 20082449, 23525362, 20382844
- IL1B: PMID 20350432, 20350432, 20174568, 20440770, 19674055, 20147446
- CCNB1: PMID 22138179, 24549090, 22475145, 23370351, 21543203, 22967175
- MTOR: PMID 22333609, 22333609, 23586324, 24038990, 21997316, 23305097
- PTK2B: PMID 23533250, 20599184, 23620139, 22617253, 22387880, 20056683
- NELFCD: PMID 23354406, 21959331, 21678051, 22044139, 23826999
- ROS1: PMID 22403727, 24672431, 21152277, 24305341, 22126839, 21044050
- ATF6 (activating transcription factor 6): PMID 20030631, 21984037, 25016972, 21863214, 23533616, 23533616
- SLC7A1: PMID 22862806, 23856122, 22983774, 23462455, 22246344, 20633594
- FLT1: PMID 22534357, 22842854, 23498786, 23384727, 20103598, 20103598
- IRF6 (interferon regulatory factor 6): PMID 24714963, 24581246, 21899269, 20303938, 22052013
- HBB: PMID 19777257, 24656003, 24378594, 20660097, 24691127, 20736956
- IDE: PMID 23533250, 23743186, 23743186, 24722238, 21878813, 23352507
- PARP2: PMID 22301448, 21044050, 22018604, 22036650, 20637980, 24270264
- INS: PMID 20620530, 24825422, 22930815, 21168670, 20886661, 23590680
- MMP9 (matrix metallopeptidase 9): PMID 24506670, 20651378, 21349736, 21121806, 24872709, 21898491
- MAOB: PMID 21324658, 21324658, 20579403, 20022592, 20022592
- TAOK1: PMID 22505709, 21564349, 21702058, 25059226, 20440770, 23069760
- SCARNA5: PMID 22154203, 20615203, 23267133, 23384727, 21477071, 23589689
- APP: PMID 20689061, 24117543, 24112792, 21199326, 21199326, 21199326
- XBP1P1: PMID 21793897, 22227563, 24144363, 21863214, 21863214
- ABCA1 (ATP binding cassette subfamily A member 1): PMID 22133891, 21228768, 21138480, 22860429, 20683396, 22321985
- PCNA: PMID 24077666, 22075690, 22192196, 23756825, 21421472, 24610965
- TNFRSF10B: PMID 23274391, 24789319, 24121102, 20096292, 24466325
- CD8A: PMID 21271506, 21076271, 22021679, 23807027, 20654197, 23356909
- POLD4: PMID 22505709, 21553131, 21168534, 22240502, 22701020, 22913737
- NSG1: PMID 22556014, 20382844, 21922150, 21181412, 22181979, 21545294
- STXBP1 (syntaxin binding protein 1): PMID 19900533, 21693777, 24393199, 22490379, 21199326, 24007266
- TACR2 (tachykinin receptor 2): PMID 22685115, 23114781, 22016798, 22016798, 20332231
- IL4: PMID 23995292, 21548446, 23826999, 22584669, 24886943
- BCL2: PMID 20018304, 21930259, 20413755, 22902023, 21903151, 22471444
- BDNF-AS: PMID 21307800, 22911740, 21215208, 24403123, 21239439, 22005105
- ROCK1: PMID 22143494, 22133891, 21398594, 19854954, 20222924, 22733360
- CBL (Cbl proto-oncogene): PMID 20354356, 22563546, 23251143, 20833208, 23645771, 19552975
- EGF: PMID 22924518, 19915156, 23243056, 22859850, 20566743, 24364908
- ESR1: PMID 22975889, 23885143, 23788033, 21068162, 24526731, 24114184
- DUT: PMID 23307478, 23307478, 23085192, 23982515, 23333307, 23040389
- ACKR5: PMID 23041795, 22992301, 21473821, 24157855, 20683396, 22882498
- CASP9: PMID 23940444, 23096423, 19541327, 20813173, 23934090, 20035552

Compound: dUTP
